# PMC3640511 F3

Organism: Homo sapiens
Source: Enrichr library PFOCR Pathways 2023
Set type: genes read from a pathway figure of a published paper
Resource: https://pfocr.wikipathways.org/

Genes (33):
AIM2, CXCL10, DDX41, IFI16, IFI203, IFI203-PS, IFI204, IFI205, IFI206, IFI207, IFI208, IFI209, IFI211, IFI213, IFI214, IFIT1, IFIT1BL1, IFIT1BL2, IRF1, IRF2, IRF7, IRF8, IRF9, LRRFIP1, MAVS,
MNDAL, NLRP3, TLR2, TLR3, TLR4, TLR7, TLR8, TLR9

Study: PMC3640511
